Gene set: Oxyntic Progenitor cell:Stomach
Species: Homo sapiens
Database: Enrichr library CellMarker Augmented 2021
Set type: marker genes of a cell type
Resource: http://biocc.hrbmu.edu.cn/CellMarker/

Genes (99):
- KIF18A (kinesin family member 18A)
- CHEK1 (checkpoint kinase 1)
- MYBL2 (MYB proto-oncogene like 2)
- RRM2 (ribonucleotide reductase regulatory subunit M2)
- SGO1 (shugoshin 1)
- CDCA8 (cell division cycle associated 8)
- ANLN (anillin, actin binding protein)
- TROAP (trophinin associated protein)
- NCAPG (non-SMC condensin I complex subunit G)
- KIF15 (kinesin family member 15)
- KIF20A (kinesin family member 20A)
- CDCA5 (cell division cycle associated 5)
- HJURP (Holliday junction recognition protein)
- TTK (TTK protein kinase)
- E2F7 (E2F transcription factor 7)
- IQGAP3 (IQ motif containing GTPase activating protein 3)
- RACGAP1 (Rac GTPase activating protein 1)
- KIFC1 (kinesin family member C1)
- MCM4 (minichromosome maintenance complex component 4)
- HELLS (helicase, lymphoid specific)
- SHCBP1 (SHC binding and spindle associated 1)
- SGO2 (shugoshin 2)
- DEPDC1B (DEP domain containing 1B)
- TPX2 (TPX2 microtubule nucleation factor)
- MCM10 (minichromosome maintenance 10 replication initiation factor)
- KIF14 (kinesin family member 14)
- CENPA (centromere protein A)
- NCAPG2 (non-SMC condensin II complex subunit G2)
- ATAD2 (ATPase family AAA domain containing 2)
- NUF2 (NUF2 component of NDC80 kinetochore complex)
- PRC1 (protein regulator of cytokinesis 1)
- KIF18B (kinesin family member 18B)
- ARHGAP11A (Rho GTPase activating protein 11A)
- CDC25C (cell division cycle 25C)
- TICRR (TOPBP1 interacting checkpoint and replication regulator)
- CDC25A (cell division cycle 25A)
- BRCA1 (BRCA1 DNA repair associated)
- CENPI (centromere protein I)
- CKAP2L (cytoskeleton associated protein 2L)
- BIRC5 (baculoviral IAP repeat containing 5)
- DTL (denticleless E3 ubiquitin protein ligase adapter)
- HMMR (hyaluronan mediated motility receptor)
- TYMS (thymidylate synthetase)
- BUB1 (BUB1 mitotic checkpoint serine/threonine kinase)
- ORC1 (origin recognition complex subunit 1)
- NEIL3 (nei like DNA glycosylase 3)
- KIF11 (kinesin family member 11)
- MELK (maternal embryonic leucine zipper kinase)
- MKI67 (marker of proliferation Ki-67)
- BUB1B (BUB1 mitotic checkpoint serine/threonine kinase B)
- NEK2 (NIMA related kinase 2)
- CLSPN (claspin)
- FOXM1 (forkhead box M1)
- NCAPH (non-SMC condensin I complex subunit H)
- CENPU (centromere protein U)
- STIL (STIL centriolar assembly protein)
- CDCA2 (cell division cycle associated 2)
- CDC20 (cell division cycle 20)
- CDK1 (cyclin dependent kinase 1)
- TOP2A (DNA topoisomerase II alpha)
- CDC45 (cell division cycle 45)
- EXO1 (exonuclease 1)
- NUSAP1 (nucleolar and spindle associated protein 1)
- NDC80 (NDC80 kinetochore complex component)
- CCNB1 (cyclin B1)
- ASPM (assembly factor for spindle microtubules)
- FANCI (FA complementation group I)
- CCNA2 (cyclin A2)
- WDHD1 (WD repeat and HMG-box DNA binding protein 1)
- POLQ (DNA polymerase theta)
- CCNB2 (cyclin B2)
- CENPE (centromere protein E)
- KIF2C (kinesin family member 2C)
- GTSE1 (G2 and S-phase expressed 1)
- AURKB (aurora kinase B)
- UBE2C (ubiquitin conjugating enzyme E2 C)
- PARPBP (PARP1 binding protein)
- CEP55 (centrosomal protein 55)
- RAD51AP1 (RAD51 associated protein 1)
- TRIP13 (thyroid hormone receptor interactor 13)
- BRIP1 (BRCA1 interacting DNA helicase 1)
- CDC6 (cell division cycle 6)
- MND1 (meiotic nuclear divisions 1)
- DEPDC1 (DEP domain containing 1)
- PLK4 (polo like kinase 4)
- PBK (PDZ binding kinase)
- SMC4 (structural maintenance of chromosomes 4)
- ECT2 (epithelial cell transforming 2)
- GINS1 (GINS complex subunit 1)
- DLGAP5 (DLG associated protein 5)
- DIAPH3 (diaphanous related formin 3)
- AURKA (aurora kinase A)
- ERCC6L (ERCC excision repair 6 like DNA helicase)
- CENPF (centromere protein F)
- SKA3 (spindle and kinetochore associated complex subunit 3)
- KIF23 (kinesin family member 23)
- ZWINT (ZW10 interacting kinetochore protein)
- KIF4A (kinesin family member 4A)
- RAD54L (RAD54 like)
